Set: cellular response to nitrogen levels (GO:0043562)
Species: Saccharomyces cerevisiae
Database: YeastEnrichr library GO Biological Process 2018
Set type: genes annotated to a Gene Ontology biological process

Genes (11):
ASP3-1, ASP3-2, ASP3-3, ASP3-4, ATG5, ATG7, ATG8, NPR2, RIM15, SNF1, VPS30
